microRNA: gga-miR-1647
Species: Gallus gallus
Database: miRDB v6.0
Method: targets predicted by MirTarget, scored from 50 to 100; a score above 80 is most likely real

Predicted targets, score 80 to 90 (56):
- TCF21 (transcription factor 21)
- RNF145 (ring finger protein 145)
- ONECUT1 (one cut homeobox 1)
- MAP1LC3C (microtubule associated protein 1 light chain 3 gamma)
- STX18 (syntaxin 18)
- GATA4 (GATA binding protein 4)
- KCNA6 (potassium voltage-gated channel subfamily A member 6)
- DISP3 (dispatched RND transporter family member 3)
- CNOT7 (CCR4-NOT transcription complex subunit 7)
- SHB (SH2 domain containing adaptor protein B)
- ASIC4 (acid sensing ion channel subunit family member 4)
- ASTN2 (astrotactin 2)
- MIER3 (MIER family member 3)
- NTRK2 (neurotrophic receptor tyrosine kinase 2)
- LRRN1 (leucine rich repeat neuronal 1)
- NSUN3 (NOP2/Sun RNA methyltransferase family member 3)
- BCL6 (BCL6 transcription repressor)
- RAB11FIP3 (RAB11 family interacting protein 3)
- TAFA1 (TAFA chemokine like family member 1)
- SPRING1 (SREBF pathway regulator in golgi 1)
- FILIP1L (filamin A interacting protein 1 like)
- PPARGC1A (PPARG coactivator 1 alpha)
- FZD5 (frizzled class receptor 5)
- FOXO4 (forkhead box O4)
- DCAF7 (DDB1 and CUL4 associated factor 7)
- GUCD1 (guanylyl cyclase domain containing 1)
- FIRRM (FIGNL1 interacting regulator of recombination and mitosis)
- PNPLA3 (patatin like phospholipase domain containing 3)
- ASPHD1 (aspartate beta-hydroxylase domain containing 1)
- MGEA5 (meningioma expressed antigen 5 (hyaluronidase))
- EPB41L3 (erythrocyte membrane protein band 4.1 like 3)
- MFN2 (mitofusin 2)
- ATXN1L (ataxin 1 like)
- SELENOI2 (selenoprotein I 2)
- PLA2G4A (phospholipase A2 group IVA)
- PEX26 (peroxisomal biogenesis factor 26)
- NXPH2 (neurexophilin 2)
- MAP2 (microtubule associated protein 2)
- KIAA1958 (KIAA1958)
- LPL (lipoprotein lipase)
- HDHD2 (haloacid dehalogenase like hydrolase domain containing 2)
- RCN1 (reticulocalbin 1)
- UCK1 (uridine-cytidine kinase 1)
- WDR62 (WD repeat domain 62)
- WDR20 (WD repeat domain 20)
- JAKMIP2 (janus kinase and microtubule interacting protein 2)
- OVOL3 (ovo like zinc finger 3)
- KIAA1671 (KIAA1671)
- XKR6 (XK related 6)
- COG5 (component of oligomeric golgi complex 5)
- HDAC4 (histone deacetylase 4)
- NEURL1 (neuralized E3 ubiquitin protein ligase 1)
- DENND2D (DENN domain containing 2D)
- SLU7 (SLU7 homolog, splicing factor)
- TMEM80 (transmembrane protein 80)
- SETD5 (SET domain containing 5)

Predicted targets, score 90 to 100 (17):
- ARCN1 (archain 1)
- ART4 (ADP-ribosyltransferase 4)
- CDR2L (cerebellar degeneration related protein 2 like)
- GLP2R (glucagon-like peptide 2 receptor)
- HELZ2 (helicase with zinc finger 2)
- HTR1B (5-hydroxytryptamine receptor 1B)
- KLF3 (Kruppel-like factor 3 (basic))
- LOC100859549 (sulfate transporter-like)
- MSX1 (msh homeobox 1)
- NME1 (NME/NM23 nucleoside diphosphate kinase 1)
- PLXNA1 (plexin A1)
- SAMD8 (sterile alpha motif domain containing 8)
- SCUBE2 (signal peptide, CUB domain and EGF like domain containing 2)
- SELENOT (selenoprotein T)
- THEMIS (thymocyte selection associated)
- TRIO (trio Rho guanine nucleotide exchange factor)
- ZFC3H1 (zinc finger C3H1-type containing)

Transcript models since retired from RefSeq, score 80 or more (44):
XM_004935459, XM_004935896, XM_004936519, XM_004938244, XM_004939641, XM_004943311, XM_004944560, XM_004950993, XM_015275311, XM_015276772, XM_015277581, XM_015279316, XM_015279932, XM_015280698, XM_015282565, XM_015282570, XM_015282582, XM_015282790, XM_015284462, XM_015284671, XM_015285152, XM_015285153, XM_015285154, XM_015286093, XM_015288648,
XM_015290563, XM_015290564, XM_015290565, XM_015290567, XM_015290569, XM_015290570, XM_015291186, XM_015291623, XM_015292751, XM_015293100, XM_015293255, XM_015293256, XM_015293257, XM_015293258, XM_015293599, XM_015296824, XM_015300400, XM_415449, XM_421472
